# ZIM2

Organism: Homo sapiens
Source: Harmonizome dataset Pathway Commons Protein-Protein Interactions
Set type: interacting protein
Association: protein-protein associations from low-throughput or high-throughput protein-protein interaction data
Measurement: association by data aggregation

zinc finger, imprinted 2. In human, ZIM2 and PEG3 (GeneID:5178) are two distinct genes that share a set of 5' exons and have a common promoter, and both genes are paternally expressed. Alternative splicing events connect the shared exons either with the remaining 4 exons unique to ZIM2, or with the remaining 2 exons unique to PEG3. This is in contrast to mouse and cow, where ZIM2 and PEG3 genes do not share exons in common, and the imprinting status of ZIM2 is also not conserved amongst mammals. Additional 5' alternatively spliced transcripts encoding the same protein have been found for the human ZIM2 gene. [provided by RefSeq, Oct 2010] (NCBI Entrez Gene Database, 23619)

Genes (1):
- NRF1 (nuclear respiratory factor 1)

Link: http://www.ncbi.nlm.nih.gov/gene/23619
